# Ovary syndrome

Organism: Homo sapiens
Source: miEAA, MNDR precursor

microRNAs (405):
hsa-mir-211, hsa-mir-1224, hsa-mir-3186, hsa-mir-520a, hsa-mir-181c, hsa-mir-433, hsa-let-7d, hsa-mir-152, hsa-mir-132, hsa-mir-449b, hsa-mir-517c, hsa-mir-493, hsa-mir-3940, hsa-mir-29a, hsa-mir-151a, hsa-mir-145, hsa-mir-106b, hsa-mir-630, hsa-mir-632, hsa-mir-302d, hsa-mir-605, hsa-mir-526b, hsa-mir-34b, hsa-mir-362, hsa-mir-767,
hsa-mir-1246, hsa-mir-331, hsa-mir-345, hsa-mir-608, hsa-mir-1271, hsa-mir-146b, hsa-mir-222, hsa-mir-570, hsa-mir-326, hsa-mir-378b, hsa-mir-96, hsa-mir-126, hsa-mir-663b, hsa-mir-410, hsa-mir-454, hsa-mir-584, hsa-let-7c, hsa-mir-190b, hsa-mir-23b, hsa-mir-520h, hsa-mir-144, hsa-mir-339, hsa-mir-646, hsa-mir-302e, hsa-mir-518c,
hsa-mir-130a, hsa-mir-596, hsa-mir-933, hsa-mir-1287, hsa-mir-655, hsa-mir-212, hsa-mir-208b, hsa-mir-744, hsa-mir-1323, hsa-mir-342, hsa-mir-143, hsa-mir-599, hsa-mir-671, hsa-mir-545, hsa-mir-296, hsa-mir-363, hsa-mir-564, hsa-mir-215, hsa-mir-214, hsa-mir-320e, hsa-mir-337, hsa-mir-2861, hsa-mir-33b, hsa-mir-133b, hsa-mir-500b,
hsa-mir-483, hsa-mir-301b, hsa-mir-603, hsa-mir-448, hsa-mir-192, hsa-mir-378i, hsa-mir-561, hsa-mir-642b, hsa-mir-383, hsa-mir-425, hsa-mir-204, hsa-mir-365b, hsa-mir-510, hsa-mir-1183, hsa-mir-130b, hsa-mir-185, hsa-mir-375, hsa-mir-205, hsa-mir-148a, hsa-mir-190a, hsa-mir-513b, hsa-mir-499b, hsa-mir-629, hsa-mir-107, hsa-mir-17,
hsa-mir-23a, hsa-mir-301a, hsa-mir-33a, hsa-mir-575, hsa-mir-539, hsa-mir-31, hsa-mir-154, hsa-mir-633, hsa-mir-548c, hsa-mir-657, hsa-mir-15b, hsa-mir-718, hsa-mir-557, hsa-mir-662, hsa-mir-922, hsa-mir-148b, hsa-mir-577, hsa-mir-532, hsa-let-7e, hsa-mir-935, hsa-mir-648, hsa-mir-518b, hsa-mir-183, hsa-mir-206, hsa-mir-638,
hsa-mir-302b, hsa-mir-600, hsa-mir-495, hsa-mir-298, hsa-mir-625, hsa-mir-944, hsa-mir-1322, hsa-mir-624, hsa-mir-18a, hsa-mir-223, hsa-mir-636, hsa-mir-519c, hsa-mir-492, hsa-mir-302c, hsa-mir-200c, hsa-mir-3196, hsa-mir-371a, hsa-mir-300, hsa-mir-520d, hsa-mir-134, hsa-mir-323a, hsa-mir-873, hsa-mir-611, hsa-mir-195, hsa-mir-200b,
hsa-let-7i, hsa-mir-612, hsa-mir-513c, hsa-mir-181d, hsa-mir-10a, hsa-mir-572, hsa-mir-1290, hsa-mir-378h, hsa-mir-30d, hsa-mir-1286, hsa-mir-551a, hsa-mir-338, hsa-mir-571, hsa-mir-652, hsa-mir-320a, hsa-mir-382, hsa-mir-429, hsa-mir-621, hsa-mir-502, hsa-mir-642a, hsa-mir-593, hsa-let-7b, hsa-mir-1227, hsa-mir-542, hsa-mir-1207,
hsa-mir-15a, hsa-mir-1256, hsa-mir-451b, hsa-mir-487a, hsa-mir-592, hsa-mir-595, hsa-mir-520b, hsa-mir-1236, hsa-mir-520e, hsa-mir-758, hsa-mir-518e, hsa-mir-147a, hsa-mir-885, hsa-mir-302a, hsa-mir-25, hsa-mir-942, hsa-mir-449a, hsa-mir-498, hsa-mir-517a, hsa-mir-1299, hsa-mir-146a, hsa-mir-519e, hsa-mir-508, hsa-mir-602, hsa-mir-365a,
hsa-mir-622, hsa-mir-22, hsa-mir-409, hsa-mir-422a, hsa-mir-2110, hsa-mir-135b, hsa-mir-99b, hsa-mir-374b, hsa-mir-449c, hsa-mir-503, hsa-mir-193b, hsa-mir-494, hsa-mir-500a, hsa-mir-302f, hsa-mir-186, hsa-mir-488, hsa-mir-627, hsa-mir-330, hsa-mir-208a, hsa-mir-1471, hsa-mir-30a, hsa-mir-193a, hsa-mir-142, hsa-mir-182, hsa-mir-432,
hsa-mir-346, hsa-mir-198, hsa-mir-423, hsa-mir-1909, hsa-mir-497, hsa-mir-187, hsa-mir-325, hsa-mir-378f, hsa-mir-520g, hsa-mir-647, hsa-mir-367, hsa-mir-574, hsa-mir-297, hsa-mir-125a, hsa-mir-614, hsa-mir-1303, hsa-mir-658, hsa-mir-598, hsa-mir-361, hsa-mir-650, hsa-mir-140, hsa-mir-100, hsa-mir-1469, hsa-mir-1305, hsa-mir-200a,
hsa-mir-567, hsa-mir-3163, hsa-mir-544a, hsa-mir-30e, hsa-mir-372, hsa-mir-491, hsa-mir-1297, hsa-mir-216a, hsa-mir-1827, hsa-mir-188, hsa-mir-1260a, hsa-mir-660, hsa-mir-711, hsa-mir-1247, hsa-mir-523, hsa-mir-1179, hsa-mir-548b, hsa-mir-136, hsa-mir-10b, hsa-mir-1229, hsa-mir-511, hsa-mir-765, hsa-mir-489, hsa-mir-196b, hsa-mir-569,
hsa-mir-451a, hsa-mir-378c, hsa-mir-1915, hsa-mir-628, hsa-mir-335, hsa-mir-431, hsa-mir-484, hsa-mir-99a, hsa-mir-522, hsa-mir-1245a, hsa-mir-149, hsa-mir-708, hsa-mir-654, hsa-mir-1231, hsa-mir-504, hsa-mir-340, hsa-mir-1301, hsa-mir-1249, hsa-mir-659, hsa-mir-299, hsa-mir-328, hsa-mir-490, hsa-mir-1273c, hsa-mir-424, hsa-mir-527,
hsa-mir-589, hsa-mir-874, hsa-mir-147b, hsa-mir-544b, hsa-mir-26b, hsa-mir-610, hsa-mir-30b, hsa-mir-141, hsa-mir-92b, hsa-mir-376b, hsa-mir-766, hsa-mir-3151, hsa-mir-4306, hsa-mir-675, hsa-mir-221, hsa-mir-616, hsa-mir-378g, hsa-mir-95, hsa-mir-106a, hsa-mir-635, hsa-mir-663a, hsa-mir-378e, hsa-mir-452, hsa-mir-1181, hsa-mir-1266,
hsa-mir-384, hsa-mir-455, hsa-mir-641, hsa-mir-1293, hsa-mir-98, hsa-mir-1245b, hsa-mir-637, hsa-mir-552, hsa-mir-520f, hsa-mir-216b, hsa-mir-525, hsa-mir-769, hsa-mir-520c, hsa-mir-583, hsa-mir-760, hsa-mir-373, hsa-mir-507, hsa-mir-591, hsa-mir-1234, hsa-mir-450b, hsa-mir-590, hsa-mir-487b, hsa-mir-506, hsa-mir-411, hsa-mir-1202,
hsa-mir-518f, hsa-mir-668, hsa-let-7g, hsa-mir-369, hsa-mir-519d, hsa-mir-1258, hsa-mir-619, hsa-mir-601, hsa-mir-197, hsa-mir-485, hsa-mir-381, hsa-mir-199b, hsa-mir-28, hsa-mir-19a, hsa-mir-640, hsa-mir-191, hsa-mir-1296, hsa-mir-379, hsa-mir-127, hsa-mir-323b, hsa-mir-20a, hsa-mir-519b, hsa-mir-202, hsa-mir-617, hsa-mir-1180,
hsa-mir-224, hsa-mir-377, hsa-mir-1228, hsa-mir-376c, hsa-mir-4257, hsa-mir-421, hsa-mir-20b, hsa-mir-122, hsa-mir-210, hsa-mir-139, hsa-mir-217, hsa-mir-582, hsa-mir-324, hsa-mir-3148, hsa-mir-374a, hsa-mir-661, hsa-mir-2355, hsa-mir-27a, hsa-mir-501, hsa-mir-150, hsa-mir-615, hsa-mir-370, hsa-mir-524, hsa-mir-378a, hsa-mir-29c,
hsa-mir-34a, hsa-mir-938, hsa-mir-499a, hsa-mir-137, hsa-mir-505
